GO term: neurotransmitter receptor transport, postsynaptic endosome to lysosome
Species: Rattus norvegicus
Database: Gene Ontology annotations
Description: The directed movement of neurotransmitter receptor from the postsynaptic endosome in tranpsort vesicles to the lysosome for degradation.
Identifier: GO:0098943
Parent terms: is a intracellular protein transport; is a endosome to lysosome transport; is a protein localization to lysosome; is a establishment of protein localization to vacuole; is a neurotransmitter receptor transport
Aspect: biological process
Evidence codes: IBA biological aspect of ancestor; IEA electronic annotation; ISO sequence orthology

Genes annotated directly (2):
- Ap3d1 (adaptor related protein complex 3 subunit delta 1): involved in, IBA; IEA; ISO
- Rab7a (RAB7A, member RAS oncogene family): involved in, ISO
